Organism: Homo sapiens
Source: Enrichr library Orphanet Augmented 2021
Set type: genes associated with a disease
Resource: http://www.orphadata.org/

Genes (101):
AASDHPPT ACAT2 ACP1 AGPAT5 API5 ARL6IP1 ARPP19 AZIN1 BUB3 BZW1 C11orf58 CACYBP CALM2 CAND1 CANX CBX3 CCT2 CCT8 CEP20 CISD2 CKAP2 CNIH1 CNOT7 COX6A1 CSE1L
CYB5B CYP51A1 EIF1AX EIF2S1 ENOPH1 ERH EXOC5 GGCT GHITM GLO1 GLOD4 GMNN GSKIP H2AZ1 H2AZ2 HACD3 HMGB1 HNRNPC HNRNPK HNRNPR HSBP1 HSPA13 ILF2 KPNA2 LRRC40
MATR3 MORF4L2 MRPL50 MTCH2 MZT1 NAA50 NAE1 NCBP2 NUDT21 OLA1 POLR2K PPIA PRDX3 PSMA4 PSMD10 PSMD14 PTGES3 RAN RBBP4 RDH11 SCOC SELENOI SET SKA2 SMIM15
SPIN1 SRP9 SRSF3 STMN1 STRAP SUMO2 TCEA1 TMBIM6 TMED2 TMEM14A TMEM97 TMX1 TOMM20 TSN TUBA1B UBE2K UBE2N UBE2V2 VBP1 VMA21 VPS35 VTA1 XRCC5 YWHAB YWHAE
YWHAQ

Gene set: Autosomal recessive spastic paraplegia type 61 ORPHA:401780
